Set: MP_HUNCHED_POSTURE
Species: Mus musculus
Database: MSigDB 2026.2.Mm, Mammalian Phenotype Ontology
Description: stooped low with the limbs pulled in close to the body and arched back
Exact source: MP:0001505

Members (91):
- Slc17a6 (solute carrier family 17 (sodium-dependent inorganic phosphate cotransporter), member 6)
- Kcnn2 (potassium intermediate/small conductance calcium-activated channel, subfamily N, member 2)
- Gorab (golgin, RAB6-interacting)
- Stx11 (syntaxin 11)
- Tgfb1 (transforming growth factor, beta 1)
- Htt (huntingtin)
- Slc25a12 (solute carrier family 25 (mitochondrial carrier, Aralar), member 12)
- Kif6 (kinesin family member 6)
- Ebf2 (early B cell factor 2)
- Cc2d1a (coiled-coil and C2 domain containing 1A)
- Mcoln1 (mucolipin 1)
- Raf1 (Raf1 proto-oncogene, serine/threonine kinase)
- Tk1 (thymidine kinase 1)
- Fcgr2b (Fc receptor, IgG, low affinity IIb)
- Grm1 (glutamate receptor, metabotropic 1)
- Rab27a (RAB27A, member RAS oncogene family)
- Zmpste24 (zinc metallopeptidase, STE24)
- Lrp4 (low density lipoprotein receptor-related protein 4)
- Smpd1 (sphingomyelin phosphodiesterase 1, acid lysosomal)
- Fzd4 (frizzled class receptor 4)
- Scd1 (stearoyl-Coenzyme A desaturase 1)
- Mybl1 (Myb proto-oncogene like 1)
- Opa3 (optic atrophy 3)
- Trps1 (transcriptional repressor GATA binding 1)
- Abcg5 (ATP binding cassette subfamily G member 5)
- Nfkb2 (nuclear factor of kappa light polypeptide gene enhancer in B cells 2, p49/p100)
- Nmnat2 (nicotinamide nucleotide adenylyltransferase 2)
- Kat6a (K(lysine) acetyltransferase 6A)
- Pdss2 (prenyl (solanesyl) diphosphate synthase, subunit 2)
- Parl (presenilin associated, rhomboid-like)
- Btd (biotinidase)
- Scn8a (sodium channel, voltage-gated, type VIII, alpha)
- Ilk (integrin linked kinase)
- B4gat1 (beta-1,4-glucuronyltransferase 1)
- Vipr1 (vasoactive intestinal peptide receptor 1)
- Bdnf (brain derived neurotrophic factor)
- Kmt2a (lysine (K)-specific methyltransferase 2A)
- Npr3 (natriuretic peptide receptor 3)
- Foxa2 (forkhead box A2)
- Aprt (adenine phosphoribosyl transferase)
- Atp7a (ATPase, copper transporting, alpha polypeptide)
- Trpv4 (transient receptor potential cation channel, subfamily V, member 4)
- Ntf3 (neurotrophin 3)
- Cyld (CYLD lysine 63 deubiquitinase)
- Timp3 (tissue inhibitor of metalloproteinase 3)
- Ecsit (ECSIT signalling integrator)
- Lyz2 (lysozyme 2)
- Col5a2 (collagen, type V, alpha 2)
- Pbx1 (pre B cell leukemia homeobox 1)
- Psip1 (PC4 and SFRS1 interacting protein 1)
- Mcm2 (minichromosome maintenance complex component 2)
- Atp8a2 (ATPase, aminophospholipid transporter-like, class I, type 8A, member 2)
- Ctnnb1 (catenin beta 1)
- Apc (APC, WNT signaling pathway regulator)
- Kl (klotho)
- Il2 (interleukin 2)
- Bcs1l (BCS1 homolog, ubiquinol-cytochrome c reductase complex chaperone)
- Rb1 (RB transcriptional corepressor 1)
- Gabrg2 (gamma-aminobutyric acid type A receptor, subunit gamma 2)
- Maoa (monoamine oxidase A)
- Drd1 (dopamine receptor D1)
- Slc7a10 (solute carrier family 7 (cationic amino acid transporter, y+ system), member 10)
- Ache (acetylcholinesterase)
- Ndufs4 (NADH:ubiquinone oxidoreductase core subunit S4)
- Tor1a (torsin family 1, member A (torsin A))
- Mycbp2 (MYC binding protein 2, E3 ubiquitin protein ligase)
- Hoxa4 (homeobox A4)
- Foxp3 (forkhead box P3)
- Fbn1 (fibrillin 1)
- Mdfic (MyoD family inhibitor domain containing)
- Htra2 (HtrA serine peptidase 2)
- Chordc1 (cysteine and histidine rich domain containing 1)
- Slc17a7 (solute carrier family 17 (sodium-dependent inorganic phosphate cotransporter), member 7)
- Enpp1 (ectonucleotide pyrophosphatase/phosphodiesterase 1)
- Nlrp6 (NLR family, pyrin domain containing 6)
- Lmna (lamin A)
- Slc32a1 (solute carrier family 32 (GABA vesicular transporter), member 1)
- Relb (Relb proto-oncogene, NFKB subunit)
- Kat2a (K(lysine) acetyltransferase 2A)
- Cask (calcium/calmodulin dependent serine protein kinase)
- Trak1 (trafficking protein, kinesin binding 1)
- Tpp1 (tripeptidyl peptidase I)
- Mrpl3 (mitochondrial ribosomal protein L3)
- Fshr (follicle stimulating hormone receptor)
- Eif2ak3 (eukaryotic translation initiation factor 2 alpha kinase 3)
- Drd2 (dopamine receptor D2)
- Prf1 (perforin 1 (pore forming protein))
- Gabra1 (gamma-aminobutyric acid type A receptor subunit alpha 1)
- Dnm1 (dynamin 1)
- Ptpn2 (protein tyrosine phosphatase, non-receptor type 2)
- Htr2c (5-hydroxytryptamine (serotonin) receptor 2C)
